Rous sarcoma virus - Prague C: curated Gene Ontology annotations
Source: UniProt-GOA
Evidence codes: EXP inferred from experiment; IDA direct assay

host cell plasma membrane (cellular component, GO:0020002)
- gag (Gag polyprotein): located in, EXP PMID:26676779

reverse transcription (biological process, GO:0001171)
- gag-pol (Gag-Pol polyprotein): involved in, IDA PMID:10708441
